# G protein-coupled receptor activity

Organism: Bos taurus
Source: Gene Ontology annotations
Aspect: molecular function
Evidence codes: IBA biological aspect of ancestor; IEA electronic annotation; ISS sequence or structural similarity

Combining with an extracellular signal and transmitting the signal across the membrane by activating an associated G-protein; promotes the exchange of GDP for GTP on the alpha subunit of a heterotrimeric G-protein complex.

Genes annotated directly (3):
- F2RL1 (F2R like trypsin receptor 1): enables, IEA; IBA; ISS
- GPR149 (G protein-coupled receptor 149): enables, IBA
- TM2D2 (TM2 domain containing 2): enables, IBA

Genes annotated directly: enables, IEA (1228):
A0A3Q1LNF5, A0A3Q1LRA2, A0A3Q1LU72, A0A3Q1LY11, A0A3Q1LYS1, A0A3Q1MC31, A0A3Q1MD42, A0A3Q1MDN7, A0A3Q1ML22, A0A3Q1MSC3, A0A3Q1N6T6, A0A3Q1N7Q7, A0A3Q1NEE9, A0AAA9RRH1, A0AAA9RUM1, A0AAA9RXA1, A0AAA9RY16, A0AAA9S4R5, A0AAA9S609, A0AAA9SAI6, A0AAA9SBU1, A0AAA9SCJ5, A0AAA9SNT8, A0AAA9SSJ5, A0AAA9SVX9,
A0AAA9SXU0, A0AAA9T087, A0AAA9T1H1, A0AAA9T1Q4, A0AAA9T2J4, A0AAA9T3F0, A0AAA9T9L6, A0AAA9TDV9, A0AAA9THQ3, A0AAA9TJH7, A0AAA9TQU2, A0AAA9TS10, A0ABI0NK42, A0ABI0NKX0, A0ABI0NL18, A0ABI0NMB5, A0ABI0NP73, A0ABI0NPD7, A0ABI0NR55, A0ABI0NRX9, A0ABI0NS86, A0ABI0NV26, A0ABI0NW30, A0ABI0NX41, A0ABI0NZT2,
A0ABI0P0R9, A0ABI0P114, A0ACM8Q9A2, ACKR1, ACKR2, ACKR3, ACKR4, ADCYAP1R1, ADGRA1, ADGRA2, ADGRA3, ADGRB2, ADGRF2, ADGRF3, ADGRG1, ADGRG5, ADGRG7, ADGRL1, ADGRL2, ADGRL4, ADORA1, ADORA2A, ADORA2B, ADORA3, ADRA1A,
ADRA1B, ADRA1D, ADRA2A, ADRA2B, ADRA2C, ADRB1, ADRB2, ADRB3, AGTR1, AGTR2, APLNR, AVPR1A, AVPR1B, AVPR2, BDKRB2, BOSTAUV1R414, BOSTAUV1R416, BOSTAUV1R418, BOTA-T2R10B, BRS3, C3AR1, C5AR1, C5AR2, CALCR, CALCRL,
CCKAR, CCKBR, CCR1, CCR10, CCR2, CCR3, CCR4, CCR5, CCR6, CCR7, CCR8, CCR9, CCRL2, CELSR1, CELSR2, CELSR3, CHRM1, CHRM2, CHRM4, CHRM5, CMKLR2, CNR2, CRHR1, CRHR2, CX3CR1,
CXCR1, CXCR2, CXCR3, CXCR4, CXCR5, CXCR6, CYSLTR1, CYSLTR2, DRD3, E1BCD7, E1BEP1, E1BL28, EDNRA, EDNRB, F1MCQ2, F1MDY8, F1MEC4, F1MGD9, F1MIP2, F1MNY9, F1N263, F1N7L2, FFAR2, FFAR3, FFAR4,
FSHR, G3MZB9, G3N012, G3N168, G5E6E0, G5E6G0, GABBR1, GABBR2, GALR1, GALR2, GALR3, GCGR, GHRHR, GHSR, GIPR, GLP1R, GLP2R, GNRHR, GPBAR1, GPER1, GPR119, GPR132, GPR139, GPR143, GPR146,
GPR153, GPR156, GPR157, GPR158, GPR160, GPR162, GPR17, GPR171, GPR173, GPR176, GPR179, GPR20, GPR21, GPR27, GPR3, GPR31, GPR34, GPR35, GPR37, GPR55, GPR6, GPR62, GPR65, GPR75, GPR79,
GPR82, GPR83, GPR84, GPR87, GPR88, GPRC5A, GPRC5B, GPRC5C, GPRC5D, GRM1, GRM2, GRM3, GRM4, GRM5, GRM6, GRM7, GRM8, GRPR, HCRTR2, HRH1, HRH2, HRH3, HRH4, HTR1A, HTR1B,
HTR1D, HTR1E, HTR1F, HTR2A, HTR2B, HTR4, HTR5A, HTR5B, HTR6, HTR7, KISS1R, LHCGR, LOC100299045, LOC100336507, LOC100337081, LOC104972581, LOC107133172, LOC112442216, LOC112443512, LOC132342092, LOC509830, LOC511136, LOC516101, LOC521350, LOC526989,
LOC529196, LOC530472, LOC613867, LOC615853, LOC615902, LOC616658, LOC782957, LOC785080, LOC785236, LOC785858, LOC789275, LPAR1, LPAR3, LPAR4, LPAR5, LPAR6, LTB4R, LTB4R2, MAS1, MC1R, MC3R, MC4R, MC5R, MCHR2, MLNR,
MRGPRF, NMBR, NMUR1, NMUR2, NPSR1, NPY1R, NPY2R, NPY4R, NPY5R, NTSR1, NTSR2, OPN1LW, OPN1SW, OPN4, OPN5, OPRD1, OPRK1, OPRL1, OR10A3F, OR10A3G, OR10A3I, OR10A4, OR10A5, OR10A5G, OR10A5L,
OR10A6, OR10A7, OR10AA1, OR10AA1C, OR10AB2, OR10AB6, OR10AG1, OR10AG63, OR10AG64, OR10AG65, OR10AG75, OR10AG83, OR10AH1, OR10AI1, OR10AK15, OR10AK7, OR10AL40, OR10AL41, OR10AL42, OR10AL43, OR10C1, OR10D1M, OR10D3, OR10D4, OR10D5,
OR10D5C, OR10G1, OR10G1C, OR10G3, OR10G6, OR10G9E, OR10G9G, OR10H1, OR10H1G, OR10H1I, OR10H2B, OR10H4, OR10H4H, OR10H4I, OR10H4N, OR10H4T, OR10J1, OR10J2, OR10J3, OR10J5, OR10K1, OR10K1B, OR10K1C, OR10K2, OR10P1,
OR10P25, OR10R2, OR10R3, OR10R3E, OR10S1, OR10T1, OR10T2, OR10U1, OR10V1, OR10W4, OR10X1, OR10X1C, OR10X1D, OR10Z1, OR11A1, OR11A12, OR11G2, OR11G29, OR11G2B, OR11G2C, OR11G7, OR11G9, OR11H12, OR11H12B, OR11H4,
OR11H6, OR11H7, OR11J13, OR11J4, OR11J6, OR11L1, OR12D18, OR12D2, OR12D20, OR12D21, OR12D23, OR12D2E, OR12D2F, OR12D2G, OR12D3, OR12K5, OR13A1, OR13C1, OR13C11, OR13C2, OR13C2C, OR13C2D, OR13C2E, OR13C3, OR13C7,
OR13C7B, OR13C7C, OR13C7J, OR13C7L, OR13C8, OR13D2, OR13D2C, OR13E1, OR13E10, OR13E12, OR13F1, OR13F1B, OR13H1, OR13J1B, OR13J1C, OR13L12, OR13P11, OR13P16B, OR13P2, OR13P8, OR14J1, OR14J12, OR14P2, OR1A1, OR1A1C,
OR1A1D, OR1AB2, OR1AE1, OR1AF1, OR1AF3, OR1AH3, OR1AH6, OR1AK3, OR1B1, OR1D3, OR1D3B, OR1E1F, OR1E1H, OR1E2, OR1E2B, OR1F1, OR1F1C, OR1F1E, OR1G4, OR1I1, OR1I3, OR1I4, OR1J26, OR1J31, OR1J32,
OR1J33, OR1J4, OR1J4B, OR1J4C, OR1J4D, OR1J4E, OR1J4F, OR1J6, OR1K1, OR1L1, OR1L13, OR1L19, OR1L20, OR1L21, OR1L22, OR1L4, OR1L6C, OR1L8, OR1L8C, OR1L8D, OR1L8E, OR1L8F, OR1L8H, OR1M1, OR1N1,
OR1N2, OR1O9, OR1P1, OR1Q1, OR1S7, OR1S8, OR2A12, OR2A13, OR2A14, OR2A61, OR2A62, OR2A65, OR2A66, OR2A67, OR2A69, OR2A7, OR2A70, OR2AD1, OR2AE1, OR2AG1, OR2AG1E, OR2AG1G, OR2AG2, OR2AH1, OR2AJ9,
OR2AK3, OR2AT2, OR2AT2B, OR2AT2C, OR2AV1, OR2AV10, OR2AV11, OR2AV13, OR2AV14, OR2AV2, OR2AZ1, OR2AZ3, OR2AZ3B, OR2B11, OR2B2, OR2B28, OR2B2D, OR2B3, OR2B37, OR2B3B, OR2B4, OR2B6, OR2B7, OR2B7B, OR2B7C,
OR2B8K, OR2B8M, OR2BB11, OR2BB12, OR2C1, OR2C3, OR2C3B, OR2D2, OR2D3, OR2D37, OR2D3G, OR2D4, OR2F2, OR2F2B, OR2G1, OR2G27, OR2G28, OR2G3, OR2G6, OR2G7B, OR2H1, OR2H10, OR2H18, OR2H19, OR2H1D,
OR2H20, OR2J1, OR2J3, OR2J3B, OR2J3D, OR2K2, OR2L13, OR2L2, OR2L2B, OR2L2C, OR2L3, OR2L3C, OR2M10, OR2M16, OR2M4, OR2N1, OR2N1O, OR2O2, OR2P2, OR2R3, OR2T1, OR2T11, OR2T13, OR2T16, OR2T2,
OR2T22, OR2T26, OR2T27, OR2T29, OR2T3, OR2T3B, OR2T3C, OR2T4, OR2T54, OR2T55, OR2T6, OR2T60, OR2T61, OR2T62, OR2T63, OR2U5, OR2V1, OR2V2, OR2V2D, OR2W1, OR2W2, OR2W3, OR2W3D, OR2W4, OR2W53,
OR2W6, OR2Y1, OR2Z1, OR2Z11, OR2Z2, OR3A1, OR3A10, OR3A2, OR3A2B, OR3A2C, OR3A4, OR4A2, OR4A2B, OR4A2C, OR4A2H, OR4A2I, OR4A47AA, OR4A47AC, OR4A47R, OR4A47V, OR4B1H, OR4C1, OR4C10, OR4C10G, OR4C146,
OR4C160, OR4C174, OR4C175, OR4C178, OR4C180, OR4C185, OR4C188, OR4C1E, OR4C1F, OR4C1I, OR4C1J, OR4C1L, OR4C1N, OR4C27, OR4C3, OR4D1, OR4D11, OR4D11B, OR4D1B, OR4D2, OR4D2B, OR4D2D, OR4D2E, OR4D2F, OR4D2G,
OR4D31, OR4D32, OR4D5, OR4D6, OR4D9, OR4D9D, OR4E1, OR4E2, OR4F1, OR4F13, OR4F14, OR4F14G, OR4F14H, OR4F14I, OR4F14J, OR4F15, OR4F1C, OR4F1D, OR4F58B, OR4F67B, OR4F70, OR4F71, OR4F72, OR4F73, OR4G10,
OR4G18, OR4G2, OR4G21, OR4G8, OR4G9, OR4H12, OR4K1, OR4K13, OR4K15, OR4K16P, OR4K2, OR4K3, OR4K35, OR4K36, OR4K5, OR4K54, OR4K55B, OR4K6, OR4L1, OR4L16, OR4L17, OR4L18, OR4L19, OR4M1, OR4N2,
OR4N2C, OR4N4, OR4N5, OR4P7, OR4Q2, OR4Q3, OR4S1, OR4X2, OR4X5, OR51A24, OR51A3, OR51A4, OR51A42, OR51A42B, OR51A49, OR51A5, OR51A57, OR51A7, OR51A8, OR51A8B, OR51AB4, OR51AC4, OR51AG1, OR51D1, OR51E1,
OR51E2, OR51F1, OR51F16, OR51F1B, OR51F2, OR51F23, OR51F23D, OR51F4, OR51F5, OR51F5B, OR51F5C, OR51G2, OR51G4, OR51H1, OR51H5, OR51H8, OR51K2, OR51K7, OR51L15, OR51L16, OR51L1B, OR51L1C, OR51L22, OR51L4, OR51M1,
OR51P1, OR51P1B, OR51Q1, OR51R1, OR51S1, OR51S1B, OR51T1, OR51V1, OR51V1B, OR51V1D, OR51V21, OR51V22, OR52A1, OR52A1C, OR52A1E, OR52A1F, OR52A1G, OR52A1H, OR52A24, OR52A5, OR52AB10, OR52AB2, OR52AB4, OR52AB9, OR52AC1,
OR52AD1, OR52AE11, OR52AE12, OR52B2, OR52B3, OR52B4, OR52B4K, OR52B4L, OR52D1, OR52D1D, OR52D3, OR52E1, OR52E15, OR52E18, OR52E1B, OR52E2, OR52E3, OR52E4, OR52E58, OR52E8, OR52H1, OR52H9, OR52I1, OR52I11, OR52I1B,
OR52J1, OR52J3, OR52J3D, OR52L1, OR52L2, OR52N1, OR52N1C, OR52N2, OR52N2G, OR52N2H, OR52N4, OR52N4H, OR52N4I, OR52N5, OR52N5B, OR52R1E, OR52S20, OR52S23, OR52S24, OR52S24B, OR52S27, OR52S6, OR52U1, OR52U1D, OR52W1,
OR52Z1, OR52Z12, OR52Z17, OR52Z19, OR56A1, OR56A3, OR56A3G, OR56A3H, OR56A4E, OR56A9, OR56B2C, OR56B2E, OR56B42, OR56B42B, OR5A1, OR5AC26, OR5AC31, OR5AE3, OR5AE4, OR5AK29, OR5AK30, OR5AK31, OR5AK6, OR5AK7, OR5AL2,
OR5AR1, OR5AS1, OR5AU1, OR5AZ2, OR5B12, OR5B12C, OR5B140, OR5B141, OR5B143, OR5B144, OR5B145, OR5B146, OR5B150, OR5B2, OR5B24, OR5BJ2, OR5C1, OR5D14, OR5D18, OR5D18K, OR5D65, OR5D77, OR5D79, OR5E1, OR5F2,
OR5F2B, OR5F2C, OR5G34, OR5H13, OR5H28, OR5H29, OR5H30, OR5H33, OR5H36, OR5I1, OR5K1, OR5K19, OR5K20, OR5K21, OR5K22, OR5K8, OR5L1C, OR5L20, OR5M10, OR5M10C, OR5M11, OR5M13D, OR5M3, OR5M5, OR5M9,
OR5O1, OR5P1, OR5P1C, OR5P1D, OR5P1G, OR5P3, OR5P4, OR5P6, OR5P76B, OR5P86, OR5T1, OR5T1B, OR5T2, OR5V1, OR5V1C, OR5V2, OR5W1, OR5W2, OR5W26, OR5W27, OR5W2B, OR5W2C, OR5W2D, OR5W39, OR6A2,
OR6AA1, OR6B17, OR6B18, OR6B2, OR6B3, OR6C1, OR6C17, OR6C1N, OR6C1Q, OR6C1R, OR6C1S, OR6C2, OR6C202, OR6C22, OR6C264, OR6C266, OR6C267, OR6C269, OR6C277, OR6C280, OR6C282, OR6C288, OR6C2F, OR6C3, OR6C304,
OR6C33, OR6C35, OR6C38, OR6C4, OR6C4C, OR6C5, OR6C5H, OR6C63, OR6C69G, OR6C74, OR6C74C, OR6C74D, OR6C75, OR6C76, OR6C7F, OR6C7G, OR6C8, OR6D16, OR6E1, OR6E1C, OR6E1D, OR6F1, OR6K2, OR6K4, OR6K5,
OR6K6, OR6M2, OR6M2C, OR6M7, OR6N1, OR6N2, OR6P1, OR6Q1, OR6S1, OR6V1, OR6Y1, OR6Z3, OR6Z9, OR7A10, OR7A100, OR7A103, OR7A105, OR7A107, OR7A10B, OR7A110, OR7A114, OR7A115, OR7A117, OR7A118, OR7A119,
OR7A121, OR7A129, OR7A153, OR7A65, OR7A78, OR7A79, OR7A80, OR7A82, OR7A83, OR7A85, OR7A87, OR7A88, OR7A89, OR7A90, OR7A91, OR7A92, OR7A96, OR7A97, OR7A99, OR7C19, OR7C2, OR7C71, OR7D2, OR7E182, OR7E188,
OR7E199, OR7E200, OR7E201, OR7E203, OR7G44, OR7G45, OR7G46, OR7G47, OR7G48, OR7G49, OR7G50, OR7G51, OR7G7, OR7G8, OR7H3, OR8A1, OR8A1C, OR8A1D, OR8A1E, OR8A1F, OR8A1G, OR8AR1, OR8B1, OR8B12, OR8B1AE,
OR8B1AH, OR8B1AI, OR8B1AJ, OR8B1AK, OR8B1AN, OR8B1AU, OR8B1Q, OR8B1R, OR8B1S, OR8B1T, OR8B1U, OR8B3, OR8B4, OR8B60, OR8B69, OR8B72, OR8B8, OR8B9, OR8B9C, OR8C26, OR8C26B, OR8C7, OR8D2, OR8D4, OR8D6,
OR8G3, OR8G3B, OR8G3C, OR8G3D, OR8G3E, OR8G3F, OR8G3M, OR8G47, OR8G5, OR8G5B, OR8H13, OR8H14, OR8H15, OR8I2, OR8J15, OR8J16, OR8J17, OR8J19, OR8J2E, OR8J3, OR8J3F, OR8K1, OR8K1B, OR8K3B, OR8K5,
OR8K56, OR8K60, OR8K61, OR8K63, OR8K64, OR8S1, OR8S10, OR8S15, OR8S2, OR8S24, OR8S25, OR8S26, OR8S27, OR8S8, OR8U3, OR8U9, OR9A15, OR9A16, OR9A17, OR9A18, OR9A2, OR9A4, OR9A7, OR9E2, OR9G1,
OR9G3, OR9G4, OR9G4D, OR9I17, OR9I2, OR9K1, OR9K15, OR9K1B, OR9K2, OR9K2F, OR9K2H, OR9K2I, OR9K2J, OR9M1, OR9M1D, OR9M6, OR9Q6, OR9R3, OR9S15, OR9S23B, OR9S3, OR9S30, OR9S33, OR9S36, OR9S36B,
OR9S37, OR9S39, OR9S40, OR9S41, OR9S42, OR9S43, OR9S43B, OXGR1, OXTR, P2RY1, P2RY11, P2RY12, P2RY13, P2RY14, P2RY2, P2RY4, P2RY6, PRLHR, PTAFR, PTGDR, PTGDR2, PTGER1, PTGER2, PTGER3, PTGER4,
PTGFR, PTGIR, PTH1R, PTH2R, RGR, RHO, RRH, RXFP1, RXFP2, RXFP3, S1PR1, S1PR2, S1PR3, S1PR4, SCTR, SMO, SSTR1, SSTR2, SSTR3, SSTR5, SUCNR1, T2R10C, T2R12, T2R65A, TAAR1,
TAAR2, TAAR3, TAAR5, TAAR6, TAAR8, TAAR9, TACR1, TACR2, TACR3, TAS1R1, TAS2R1, TAS2R10, TAS2R16, TAS2R38, TAS2R39, TAS2R4, TAS2R42, TAS2R46, TAS2R60, TAS2R7, TAS2R8, TBXA2R, TRHR, TSHR, UTS2R,
VIPR1, VIPR2, XCR1

Genes annotated directly: enables, IEA; IBA (69):
MTNR1A, GPR85, GPR25, MCHR1, GPR33, MTNR1B, ADGRE4, NPBWR2, MC2R, ADGRE5, A0A3Q1MJG2, GPR22, LOC101908107, F2RL3, LOC615640, P2RY10, GPR63, S1PR5, HCRTR1, NPBWR1, ADGRF1, GPR26, GPR61, GPR12, NPFFR1,
TAS1R3, ADGRF5, ADGRG3, GPR18, PROKR1, ACKR5, GPR101, ADGRB3, ADGRE1, GPR50, NPFFR2, ADGRE3, DRD2, DRD1, GPR141, LOC507247, ADGRB1, GPR15, ADGRG6, GPR39, DRD5, F2RL2, GPR174, TAS1R2, LOC100337044,
PROKR2, QRFPR, GPR151, ADGRG2, LOC107131239, GPR152, CHRM3, ADGRD2, ADGRF4, CMKLR1, GPR19, F1MG33, LPAR2, A0A3Q1LKK6, LOC100300051, MRGPRX, CNR1, DRD4, ADGRV1

Genes annotated directly: enables, IEA; ISS (5):
- F2R (coagulation factor II thrombin receptor)
- OPRM1 (opioid receptor mu 1)
- GPR68 (G protein-coupled receptor 68)
- ADGRL3 (adhesion G protein-coupled receptor L3)
- GPR37L1 (G protein-coupled receptor 37 like 1)

Genes annotated directly: enables, IEA; ISS; IBA (7):
CASR, ADGRD1, GPR52, GPR161, GPR183, GPR4, GPRC6A

Shown not to apply (2):
- LGR4 (leucine rich repeat containing G protein-coupled receptor 4): enables, ISS
- LGR5 (leucine rich repeat containing G protein-coupled receptor 5): enables, ISS

Further genes annotated to more specific terms (10):
F1MT34, GABRB1, GAL, GRIK3, HPGD, INPP5K, KCTD8, RAMP2, RAMP3, SPHK2

Identifier: GO:0004930
Synonyms: G protein coupled receptor activity; G protein linked receptor activity; G-protein coupled receptor activity; G-protein linked receptor activity; GPCR activity; ligand-dependent GPCR activity
Parent terms: is a transmembrane signaling receptor activity
Child terms with annotated genes: G protein-coupled adenosine receptor activity (4); pituitary adenylate cyclase-activating polypeptide receptor activity (2); G protein-coupled chemoattractant receptor activity (27); cannabinoid receptor activity (3); icosanoid receptor activity (14); luteinizing hormone receptor activity (1); G protein-coupled GABA receptor activity (3); gonadotropin-releasing hormone receptor activity (2); G protein-coupled opioid receptor activity (6); parathyroid hormone receptor activity (2); platelet activating factor receptor activity (1); thyroid-stimulating hormone receptor activity (1); thyrotropin-releasing hormone receptor activity (2); vasoactive intestinal polypeptide receptor activity (3); G protein-coupled photoreceptor activity (7); G protein-coupled amine receptor activity (51); melatonin receptor activity (4); G protein-coupled peptide receptor activity (87); secretin receptor activity (1); corticotrophin-releasing factor receptor activity (1); pheromone receptor activity (10); gastric inhibitory peptide receptor activity (1); growth hormone-releasing hormone receptor activity (1); melanin-concentrating hormone receptor activity (2); choriogonadotropin hormone receptor activity (1); G protein-coupled olfactory receptor activity (2); G protein-coupled bile acid receptor activity (1); G protein-coupled purinergic nucleotide receptor activity (13); bioactive lipid receptor activity (12); nicotinic acid receptor activity (1); G protein-coupled pyrimidinergic nucleotide receptor activity (3); G protein-coupled glutamate receptor activity (7); G protein-coupled neurotransmitter receptor activity (11); G protein-coupled receptor activity involved in regulation of postsynaptic membrane potential (2)
